Organism: Homo sapiens
Source: MSigDB 2026.2.Hs, GO biological process

Members (6):
- CSF2RB (colony stimulating factor 2 receptor subunit beta)
- GSK3A (glycogen synthase kinase 3 alpha)
- GSK3B (glycogen synthase kinase 3 beta)
- IL3RA (interleukin 3 receptor subunit alpha)
- MT2A (metallothionein 2A)
- SH2B3 (SH2B adaptor protein 3)

Gene list: GOBP_RESPONSE_TO_INTERLEUKIN_3
response to interleukin-3
Exact source: GO:0036015
